Organism: Homo sapiens
Source: ChEA3 tissue library, circulatory
Content: genes co-expressed with the factor in samples of this tissue

Co-expressed genes (300):
JMJD4, ZNF133, ARFIP2, TRUB1, TRIM32, DNAJC14, CTTN, COX7A2L, FAM114A1, BRD3OS, MKRN2, TTC8, SIX4, ZNF747, TMEM234, IFT70A, DNAL4, TK2, DPCD, B4GAT1, OSCP1, YIPF2, ALKBH4, FANK1, CMC4,
C6orf47, FIBP, MTMR11, ORAI3, TXLNA, TIMM29, DCTN1, PELI3, MRPL44, TSTD3P, BECN1, STT3A, PCDHGB4, ZNF18, RBM45, MB21D2, SERTAD3, TYW2, PMS2P3, CFAP263, SAR1A, SLC39A9, NEIL2, MINPP1, RIOX2,
CBX8, ALKBH5, TMTC4, ELP3, CDR2L, IQCE, B9D1, RNF215, IFT140, YPEL4, GLB1L, FKBP9, ARPC4-TTLL3, GNAZ, NUDT22, LRRC47, CPSF3, MTHFSD, MYL5, TMEM42, ZNF547, TPI1P1, DENND10, PAFAH2, STK16,
EIF3G, RP11-113D6.10, GLTP, TCAF1P1, ZSCAN20, DLG3, TRPT1, TCP11L1, SEMA4F, NDRG3, DNALI1, STN1, AL109923.1, ELOVL4, CHSY3, TMEM101, RPN1, AC009237.8, WDR54, TRIM35, P4HA1, LMAN2, ARPIN-AP3S2, ZNF229, PCGF1,
FANCF, NCS1, MAN1B1, SARS1, ZBTB14, PEX12, ATPSCKMT, CNN2, LSM14B, CSTF1, C2orf42, VCF1, ALDH18A1, SYNC, CCDC24, ZSCAN32, COPG1, TBL2, HDLBP, LYRM9, THTPA, FIS1, ZNF263, TRIM39, LRRC27,
AJM1, MED8, XPNPEP1, BBS10, POLR3D, GET1, GEMIN8, DDB1, TMEM231, SLC25A51, IGBP1, CTD-3138B18.4, TMEM9, TTLL1, TMEM267, CBLN3, NAT9, OGFOD3, FAHD1, KIF7, PPP1R3G, OPN1SW, CCDC102A, LRRC8E, FAM182B,
ACAD9, HPS6, PLRG1, WDCP, PHLDA3, B3GALT6, CLCC1, MSANTD4, PIGN, PCCB, UBFD1, FXR2, CSNK2A1, TIMMDC1, PYCR1, SLC39A11, TMPPE, KIAA2013, SEC13, TTC5, FEZ1, AC090094.1, CTBP1, PRMT6, ZNF786,
CDYL, RAB40B, LRRC8D, MIEF2, SNX32, FAM220A, SLC2A10, NECTIN3, NOL3, MPI, VPS16, COG7, ANKRD16, YIF1A, TTC9C, ENOX1, TMED2, TMX2P1, EIF2S3, GPR153, C6orf120, BBS12, ZNF132, ZNF526, BSCL2,
CTC-359D24.3, RP4-614O4.11, PARP3, TMEM129, FRMD6, MEIS1, SPAG4, PRKAG1, PJA1, DHX32, MYH15, ADAMTS6, TMEM187, RETREG3, MCTS2, ZMPSTE24, PTK7, ZNF691, PPIB, DPP4, PRH1-PRR4, NFKBIL1, ACTRT3, DSEL, ZNF771,
PPT2-EGFL8, FICD, B4GALT7, TMEM121, YAE1, ATG16L1, SIL1, SLC25A20, PSEN2, NDUFS4, PIP4K2B, ZNF79, ERLIN2, C5orf15, ZCCHC7, ARL6, AHRR, RABEPK, XYLT2, MKS1, ARMC9, ZNF764, KLHL12, TRIOBP, LLGL1,
XPC, DCPH1, COPB2, PLPP6, HDAC11, ZNF668, PLCD1, SAYSD1, ZBTB22, KCTD1, TMEM183A, ZNF343, NMRAL1, ERGIC3, IFNWP19, TIGD2, LMAN2L, AIRIM, TXNRD3, NR1H2, ZNF497, TUT1, B3GNT9, RWDD2B, OR5J1P,
RCN3, P3H4, RTCA, IMP3, DRC4, B4GALT2, GCC1, ALX3, SLC9D1, TRADD, FBXO44, SNUPN, RP11-138A23.1, RETREG2, ZSCAN23, MNMIP1, BTD, KLC4, TSEN34, SMYD3, DUX4L10, DUX4L11, DUX4L12, DUX4L14, DUX4L15

Transcription factor: TCFL5 (transcription factor like 5)
